Arf gtpases (ARF)
Drosophila melanogaster, FlyBase gene groups

Identifier: FBgg0000322
Parent terms: subgroup of Ras gtpase superfamily (RAS-SF)

Members (16):
- Arf1 (ADP ribosylation factor 1)
- Arf4 (ADP ribosylation factor 4)
- Arf6 (ADP ribosylation factor 6)
- Arfrp1 (ADP-ribosylation factor related protein 1)
- Arl1 (ADP ribosylation factor-like 1)
- Arl2 (ADP ribosylation factor-like 2)
- Arl4 (ADP ribosylation factor-like 4)
- Arl5 (ADP-ribosylation factor-like 5)
- Arl6 (ADP ribosylation factor-like 6)
- Arl8 (ADP ribosylation factor-like 8)
- CG11356 (uncharacterized protein)
- CG13692 (uncharacterized protein)
- CG17819 (uncharacterized protein)
- CG4789 (uncharacterized protein)
- dnd (dead end)
- Sar1 (Secretion-associated Ras-related 1)
